# PMC4691640-1319578.f1.docx-2-CD24 Up Group 1

Organism: Homo sapiens
Source: Enrichr library Rummagene signatures
Set type: gene sets mined from supplementary tables of open-access papers
Resource: https://rummagene.com/

Labelled up (20):
- IFIT1B (interferon induced protein with tetratricopeptide repeats 1B)
- CXCL11 (C-X-C motif chemokine ligand 11)
- AGT (angiotensinogen)
- CMPK2 (cytidine/uridine monophosphate kinase 2)
- BATF2 (basic leucine zipper ATF-like transcription factor 2)
- IFIT1 (interferon induced protein with tetratricopeptide repeats 1)
- FCRLA (Fc receptor like A)
- FOXS1 (forkhead box S1)
- SLC16A6 (solute carrier family 16 member 6)
- RSAD2 (radical S-adenosyl methionine domain containing 2)
- RDH16 (retinol dehydrogenase 16)
- COL5A3 (collagen type V alpha 3 chain)
- ADGRL3 (adhesion G protein-coupled receptor L3)
- ANKUB1 (ankyrin repeat and ubiquitin domain containing 1)
- PLXDC1 (plexin domain containing 1)
- CSNK1G1 (casein kinase 1 gamma 1)
- SGCG (sarcoglycan gamma)
- IFIT2 (interferon induced protein with tetratricopeptide repeats 2)
- PI15 (peptidase inhibitor 15)
- CXCL10 (C-X-C motif chemokine ligand 10)

Study: PMC4691640
